Organism: Homo sapiens
Source: TransmiR v3, ChIP-seq

Level 1: binding at a predicted promoter (4):
- hsa-mir-10396a
- hsa-mir-12136
- hsa-mir-3648-2
- hsa-mir-7-3

Level 2: binding at a promoter supported by high-throughput data (1):
hsa-mir-4461

Transcription factor: HOXB5 (homeobox B5)
